Organism: Mus musculus
Source: Mouse Genome Informatics, Mammalian Phenotype annotations of single-gene genotypes

Genes whose perturbation gives this phenotype (2):
- Epha1 (Eph receptor A1): Epha1<tm1Sld>/Epha1<tm1Sld> PMID:18802966
- Gata5 (GATA binding protein 5): Gata5<tm1Eno>/Gata5<tm1Eno> PMID:10866681

Phenotype: vaginal inflammation
local accumulation of fluid, plasma proteins, and leukocytes in the vagina
Identifier: MP:0003541
Synonyms: vaginitis
Parent terms: is a reproductive system inflammation; is a abnormal vagina physiology
